# H2AFZ fibroblast of lung hg19

Organism: Homo sapiens
Source: Enrichr library ENCODE Histone Modifications 2015
Set type: genes marked by a histone modification in a cell type, from ChIP-seq
Resource: http://genome.ucsc.edu/ENCODE/downloads.html

Genes (2000):
A2M, ABAT, ABCB8, ABCC4, ABCG4, ABHD11, ABTB2, ACACA, ACAD10, ACAD11, ACADS, ACADSB, ACBD6, ACKR4, ACLY, ACOT12, ACP2, ACSS1, ACTL6A, ACTN2, ACTR10, ACTR2, ADAM23, ADAM5, ADAMTS20,
ADAMTS7, ADAMTS8, ADCK2, ADCY6, ADGRD1, ADH4, AFG2B, AFG3L1P, AFG3L2, AGBL3, AGFG2, AGO3, AGPAT5, AKAP10, AKAP8L, AKIRIN2, AKT1S1, AKT3, ALG10, ALG13, ALKBH1, ALKBH4, AMACR, AMZ2P1, ANAPC1,
ANAPC16, ANGPTL1, ANKFY1, ANKRD13C, ANKRD18DP, ANKRD26, ANKRD29, ANKRD54, ANKRD55, ANKRD63, ANO3, ANO6, ANTXR1, ANXA6, AP1AR, AP1G1, AP4M1, AP5B1, AP5S1, APEH, APH1B, APLF, APLP2, APOBEC3D, APPL1,
APRT, AQR, ARC, AREL1, ARFGEF1, ARFGEF2, ARHGEF37, ARIH1, ARIH2, ARL15, ARL4A, ARMC2, ARMC6, ARMC9, ARPC1A, ARPC2, ARSA, ARSI, ARSJ, ARVCF, ASAH2B, ASB16, ASB2, ASB3, ASB4,
ASB8, ASF1A, ASXL3, ATF2, ATG13, ATG2B, ATG7, ATG9A, ATM, ATOX1, ATP13A2, ATP5F1B, ATP5F1C, ATP5F1E, ATP5MG, ATP5PB, ATP5PF, ATP6AP1, ATP6V0B, ATP6V1D, ATP6V1G1, ATP8B5P, ATPAF1, ATR, AUNIP,
AURKB, AVPR1B, B3GNT9, B4GALT5, BAG5, BATF, BBC3, BBIP1, BBLN, BBS1, BBS12, BBS4, BCAS3, BCCIP, BCKDK, BCR, BDKRB2, BDNF-AS, BEND6, BEST1, BEX2, BEX3, BICD1, BICRA, BICRAL,
BKGD, BLM, BLOC1S2, BLVRB, BLZF1, BMF, BMPR2, BOD1, BOD1L1, BOLA3, BORCS7, BORCS7-ASMT, BORCS8, BORCS8-MEF2B, BPHL, BPNT1, BRAF, BRD3OS, BRF1, BRF2, BTBD1, BTBD8, BTD, BTG2, BTG3,
BTN2A3P, BUD13, C11orf24, C11ORF48, C11orf71, C12orf56, C14orf132, C15orf40, C17orf107, C19orf12, C19orf25, C19orf38, C19orf44, C19orf53, C1GALT1, C1GALT1C1, C1orf115, C1orf122, C1orf159, C1orf220, C1QBP, C1QTNF6, C21orf91, C22orf46P, C2orf68,
C3orf38, C3orf62, C5orf22, C5orf46, C5orf63, C6orf52, CA14, CACTIN, CADM2, CAGE1, CALHM3, CAMK1, CAP2, CAPG, CAPRIN2, CARD10, CARD8-AS1, CARMIL3, CASZ1, CAT, CAV3, CBL, CCDC121, CCDC13, CCDC144NL,
CCDC149, CCDC167, CCDC180, CCDC184, CCDC28A, CCDC63, CCDC82, CCDC87, CCL7, CCN4, CCNA1, CCNT1, CCSER2, CCT6B, CD200R1, CD2BP2, CD58, CD96, CDC16, CDC25B, CDC42BPA, CDC50A, CDC73, CDCP2, CDH15,
CDH18, CDK12, CDK13, CDK19, CDKAL1, CDKL3, CDR2, CEBPE, CECR3, CEMIP, CENPH, CEP131, CEP290, CEP57L1, CEP72, CEP89, CERCAM, CES3, CES4A, CETP, CFAP144, CFAP221, CFAP251, CFAP298, CFAP410,
CFAP57, CFAP73, CFAP90, CFAP92, CFHR5, CFI, CHCHD1, CHCHD10, CHCHD6, CHD8, CHERP, CHKA, CHKB, CHKB-CPT1B, CHLSN, CHMP2B, CHMP4C, CHRM1, CHRNB3, CHST13, CHTF18, CHUK, CIB1, CIMAP3, CKAP5,
CLASRP, CLCC1, CLCN5, CLCN7, CLEC1A, CLINT1, CLIP3, CLK1, CLK2, CLPX, CLSTN1, CLTB, CLXN, CMPK1, CMSS1, CNKSR3, CNN2, CNOT11, CNOT4, COA3, COA6, COG4, COL4A6, COMMD10, COMMD9,
COPS7A, COPS7B, CORO1A, CORO1B, COX10, COX11, COX19, COX6A1, COX7B, COXFA4L3, CP, CPE, CPED1, CPNE2, CPSF1, CPSF2, CPT1B, CPT1C, CPVL, CR1, CR1L, CRACR2A, CREB3L4, CREB5, CREBZF,
CRIP3, CRPPA, CRYBA1, CRYBG1, CRYGN, CSF1, CSTA, CSTF1, CSTF3, CTH, CTNNBL1, CTNND1, CTNS, CTSA, CTSB, CTSH, CTSL, CTXN2, CUL2, CWC25, CWF19L1, CX3CL1, CXCL14, CXXC5, CYB561D2,
CYB5R5, CYCS, CYRIB, DAGLA, DANCR, DAND5, DAZAP2, DCAF10, DCAF11, DCAF7, DCAF8, DCDC1, DDIAS, DDO, DDX12P, DDX24, DDX41, DDX54, DDX55, DEDD, DEF6, DEFB1, DELE1, DEMA1, DENND1A,
DENND6B, DENR, DERA, DESI1, DFFB, DGCR6L, DGKD, DGKG, DHCR24, DHFR2, DHRS1, DHRS4L1, DHRS7, DHX15, DHX58, DIDO1, DIP2A, DIRC1, DIRC3, DLG1, DLG2, DLL1, DLX6, DMRT2, DMWD,
DNAAF3, DNAH10, DNAH12, DNAH6, DNAH7, DNAH8, DNAJC24, DNAJC30, DNAJC8, DOCK5, DOK1, DOLK, DOLPP1, DPY30, DRC11, DSCC1, DSTYK, DTX3, DTYMK, DUS2, DUSP10, DUSP11, DUT, DYNLT1, DYNLT3,
DYNLT5, DYSF, EAPP, EBLN3P, EDA, EDRF1, EEF1AKMT2, EEF1B2, EEF1DP3, EEF2K, EEIG1, EFCAB10, EFCAB12, EFCAB6, EFNA4, EFS, EHD3, EHMT1, EID1, EIF2A, EIF2B1, EIF2B2, EIF2S2, EIF3J, EIF6,
ELMO2, ELMOD2, ELMOD3, ELOF1, ELOVL1, EMBP1, EMG1, EMSY, ENO4, ENOPH1, EP300, EPC1, EPHA2, EPHA4, ERCC6, ERCC6L2, ERG28, ERGIC2, ERGIC3, ERICH3, ERLIN2, ERMP1, ERP29, ERV3-1, ESS2,
ESX1, ETS1, ETV3, EXOC3-AS1, EXOC4, EXOSC1, EXOSC3, F10, FAABTP, FAHD2A, FAM117A, FAM124B, FAM133B, FAM167B, FAM174A, FAM184B, FAM186A, FAM193B, FAM234B, FANCF, FARSA, FARSB, FAS-AS1, FASLG, FAU,
FBF1, FBN2, FBP2, FBXL18, FBXO11, FBXO22, FBXO28, FBXO33, FBXO4, FBXO40, FBXO45, FBXO7, FBXO8, FBXW9, FCF1, FCHSD1, FCRLA, FER1L6, FGD4, FGD6, FGF23, FHIP1B, FIBCD1, FIP1L1, FKBP1A,
FKBP1A-SDCBP2, FKBP2, FLJ37035, FLNB, FLVCR1-DT, FLYWCH1, FLYWCH2, FMO5, FMO6P, FMR1, FN3K, FOXN2, FOXQ1, FOXRED1, FOXRED2, FREM2, FRK, FRMD6-AS1, FRMD8, FRRS1L, FSTL5, FUBP1, FUBP3, FYCO1, FYRD1,
GAB1, GABRA2, GABRA5, GADD45GIP1, GADL1, GALK2, GALM, GALNT2, GAN, GAR1, GARIN2, GARIN5A, GAS2, GATAD1, GATC, GBA2, GCC2, GCDH, GCN1, GCNT2, GDAP2, GDF6, GDPD2, GFER, GFM2,
GFOD2, GFRA2, GFRA3, GGACT, GGCX, GJA3, GLB1, GLIS3, GLMN, GLRX5, GM2A, GMDS, GNA14, GNL2, GNL3, GNPTG, GNS, GOSR2, GOT1, GPAA1, GPALPP1, GPAT4, GPATCH2L, GPD1L, GPR137B,
GPR180, GPR63, GPR75, GPR75-ASB3, GRAMD1A, GRAMD1B, GRB2, GREB1L, GRIK2, GRIPAP1, GRK4, GSTCD, GSTM1, GSTM2, GSTM4, GTF3C5, GTSF1L, GUCY2EP, GUSBP5, GYG2, GYS1, H2BC18, H2BP1, H2BW1, H3C11,
HABP4, HAP1, HAR1B, HARBI1, HARS1, HARS2, HAUS2, HAUS5, HAUS7, HAVCR2, HCFC1R1, HCFC2, HDAC11, HDAC5, HDAC9, HDGFL3, HDHD2, HEATR3, HERC1, HERC3, HEXA, HEXA-AS1, HEY1, HIGD2A, HIGD2B,
HIKESHI, HINT2, HIP1, HIPK1, HIPK2, HMG20B, HMGA1P7, HMGCL, HMSD, HNRNPM, HOMEZ, HORMAD2, HPDL, HPRT1, HPS1, HPSE, HS6ST3, HSBP1, HSCB, HSD17B6, HSP90AA1, HSPA1L, HSPA6, HSPA7, HTR2B,
IDE, IDH3A, IDS, IFI27L1, IFITM1, IFITM2, IFNB1, IFT38, IGF1R, IGF2R, IGSF3, IL17RA, IL20, IL22RA1, IL26, IL34, IL4I1, IL5RA, ILRUN, INCENP, INHBC, INO80, INO80B, INO80B-WBP1, INTS1,
INTS10, INTS12, INTS14, INTS15, INTS4, INTS5, IPO11, IPO13, IPPK, IQCB1, IQCH, IRF6, IRF7, IRGQ, IRS4, ITGA10, ITGB1BP1, ITGB8, ITM2C, ITPRIPL2, IZUMO1, JADE2, JAZF1-AS1, JMJD4, JPX,
KATNAL2, KCND1, KCNG1, KCNK6, KCNS1, KCNS2, KCNS3, KCNV1, KCTD17, KCTD19, KCTD21, KCTD5, KHDRBS1, KIAA0319, KIF1B, KIF3A, KIF3C, KIF5A, KISS1, KLF13, KLHDC3, KLHDC8B, KLHL2, KLHL21, KLHL32,
KLHL41, KMT2E, KMT2E-AS1, KRABD1, KRT18P55, KRTAP1-3, KRTAP3-2, L2HGDH, LAGE3, LAMB2, LAMTOR1, LAMTOR4, LARS1, LDHD, LDOC1, LENG8, LENG9, LEPR, LEPROTL1, LETMD1, LGALS17A, LHFPL1, LIN9, LINC00310, LINC00339,
LINC01549, LINC01588, LIPH, LITAF, LMAN2, LMNTD1, LOC100127983, LOC100128164, LOC100128398, LOC100128682, LOC100128822, LOC100129387, LOC100129662, LOC100130950, LOC100130987, LOC100131347, LOC100131366, LOC100132735, LOC100133091, LOC100270804, LOC100272217, LOC100287722, LOC100287765, LOC100288637, LOC100289650,
LOC100293516, LOC100499484, LOC100505633, LOC100505715, LOC100505841, LOC100506994, LOC100507055, LOC100507240, LOC100507250, LOC100507266, LOC100652759, LOC147646, LOC148413, LOC148709, LOC154872, LOC201651, LOC253039, LOC254128, LOC257358, LOC283143, LOC284385, LOC284648, LOC284837, LOC285441, LOC285501,
LOC338579, LOC375190, LOC386758, LOC388796, LOC389705, LOC400657, LOC641518, LOC643037, LOC644172, LOC645166, LOC645513, LOC645949, LOC646214, LOC646762, LOC647323, LOC728024, LOC728066, LOC728730, LOC728739, LOC728752, LOC728819, LOC729176, LOC730101, LONP1, LRCH2,
LRIG1, LRIG2, LRP6, LRPAP1, LRRC20, LRRC27, LRRC28, LRRC46, LRRC57, LRRC58, LRRC75A, LRRTM3, LRWD1, LSM14B, LSM6, LSM7, LTBP1, LTBR, LTV1, LUC7L3, LY6E, LYL1, LYPD5, LYRM2, LYRM7,
LYRM9, LYSET, LZTFL1, MAK16, MALT1, MAN1B1, MAN1C1, MAN2B2, MANEA, MANSC1, MAPDA, MAPKAP1, MAPKBP1, MAPT, MARCHF10, MARCHF5, MARF1, MARK4, MARS1, MAT1A, MAU2, MB, MBD5, MBTPS1, MBTPS2,
MCEE, MCM10, MCMBP, MCMDC2, MCTP1, MDH2, MDK, MDM4, MDN1, MED1, MED16, MED17, MEGF8, MEI1, METTL16, METTL17, METTL27, MEX3B, MFSD12, MFSD2B, MGC14436, MICAL1, MICAL3, MICOS10, MICOS10-NBL1,
MIR1322, MIR181A2HG, MIR1827, MIR199B, MIR210, MIR2117, MIR30B, MIR3183, MIR320A, MIR3714, MIR3936HG, MIR425, MIR4322, MIR4442, MIR4479, MIR4515, MIR4787, MIR658, MIRLET7I, MITF, MKNK1, MLC1, MLF1, MLF2, MLH1,
MLKL, MLLT10, MMACHC, MMADHC, MMP7, MMS22L, MNT, MOAP1, MOB1A, MOCS3, MON1A, MORF4L2, MORN2, MOSPD3, MPHOSPH10, MPHOSPH6, MPP3, MPST, MPZL1, MPZL3, MRFAP1, MRM3, MRNIP, MROCKI, MRPL13,
MRPL16, MRPL17, MRPL24, MRPL33, MRPL49, MRPS10, MRPS12, MRPS16, MRPS18A, MRPS33, MRTFB, MRTO4, MSL3B, MSR1, MST1R, MSX2P1, MT1L, MT1X, MT3, MTBP, MTCH2, MTIF2, MTMR10, MTMR14, MTMR8,
MTRF1, MUL1, MVB12B, MVK, MXD4, MYCBP, MYCT1, MYNN, MYO3B, MYO6, N4BP2L2, NAA38, NAA40, NAA60, NACA, NAIF1, NARS2, NAT10, NAT9, NBEAL2, NBR1, NCBP3, NCCRP1, NCOA2, NDRG1,
NDST4, NDUFA13, NDUFA3, NDUFAF5, NDUFAF7, NDUFB10, NDUFB5, NDUFS1, NDUFS5, NECAP1, NELFA, NENF, NEO1, NFE2, NFE2L1, NFRKB, NGRN, NHLRC2, NHSL3, NIBAN2, NIP7, NKAIN3, NKAPL, NKTR, NKX6-1,
NLRC4, NLRP1, NME6, NME7, NMUR1, NOB1, NOD1, NOL12, NONO, NOP10, NOP56, NOS1AP, NPM3, NPTN, NR4A3, NRBF2, NRBP1, NSA2, NT5C2, NT5E, NTHL1, NTN3, NTNG2, NUBPL, NUCKS1,
NUDCD3, NUDT16, NUDT22, NUDT4, NUDT4B, NUGGC, NUMBL, NUP160, NUP188, NUP214, NUP43, NUP54, OAS2, OGFOD1, OGT, OLA1, OLR1, OR2F2, OR5E1P, ORC2, ORC3, ORMDL1, OSGEPL1, OTUD6B, OXGR1,
OXNAD1, OXTR, P2RY12, P2RY6, PACS2, PADI2, PAIP2, PALLD, PAMR1, PAPOLB, PAQR3, PARD3, PARD3B, PARK7, PARP16, PARP3, PBDC1, PBXIP1, PCCA, PCDH7, PCDHA10, PCDHA13, PCDHA6, PCDHA7, PCDHA8,
PCDHAC1, PCDHB14, PCDHB7, PCDHGA10, PCDHGA3, PCDHGA4, PCDHGA5, PCDHGA6, PCDHGB1, PCMTD2, PCOLCE, PCSK2, PCSK9, PCYOX1, PCYT1A, PDAP1, PDCD11, PDCD2, PDCD2L, PDCD5, PDCD6IP, PDHB, PDIA3, PDK1, PDXP,
PEAK1, PEX11A, PEX11B, PEX11G, PEX6, PFDN5, PFKL, PGAM5, PGAP6, PGM2, PGM5, PGPEP1L, PHB2, PHF14, PHF2, PHF6, PHLDA3, PHOSPHO1, PHPT1, PHTF2, PHYHD1, PICK1, PIGT, PIH1D2, PIK3R1,
PILRB, PIP4K2B, PIP5K1A, PIPOX, PISD, PITHD1, PKD2, PKHD1L1, PKIB, PKN2, PKP1, PKP2, PLA2G15, PLA2R1, PLAUR, PLCE1, PLD2, PLEKHA8P1, PLEKHG2, PLEKHM1P1, PLGRKT, PLLP, PLOD1, PLOD3, PLPBP,
PLRG1, PML, PNMA2, PNMA8A, PNPLA4, PNPT1, PODNL1, POFUT1, POLD3, POLL, POLR1C, POLR1H, POLR2C, POLR2J3, POLR3A, POLR3D, POLR3K, POP1, POP4, POR, POU3F4, PPA1, PPARA, PPFIA1, PPHLN1,
PPIC, PPID, PPIL2, PPM1J, PPM1M, PPP2R1B, PPP2R5D, PPP3CB, PPP4C, PPP4R2, PPP5C, PPP6C, PRDX2, PRDX3, PRELID1, PREP, PREX2, PRICKLE2, PRKAB1, PRKAB2, PRKCSH, PRKRIP1, PRMT7, PRORSD1P, PROSER2,
PROX1, PRPF8, PRR29, PRSS48, PRTG, PSAP, PSG1, PSG10P, PSG11, PSG2, PSKH1, PSMA6, PSMA8, PSMB4, PSMB5, PSMB7, PSMC1, PSMC3IP, PSMC6, PSMD12, PSMD9, PSPH, PTDSS1, PTER, PTH2R,
PTPN11, PTPN13, PTPN18, PTPN23, PTPRQ, PTPRR, PTRH1, PUM1, PUM3, PVT1, PWP2, PXMP4, PYCARD, QARS, QSER1, R3HCC1L, RAB11FIP3, RAB15, RAB2A, RAB2B, RABGEF1, RABGGTA, RABL2B, RAD54L, RAD9A,
RAET1G, RAMP2, RANGAP1, RAPGEF3, RASGRP3, RASSF3, RASSF4, RASSF7, RBCK1, RBFA, RBKS, RBL1, RBM18, RBM24, RBM41, RBM45, RBMX2, RCOR1, RCOR3, RECQL4, RECQL5, RELB, RETREG1, RETSAT, REXO4,
RFC2, RFC4, RGS16, RGS18, RGS22, RGS7, RGS7BP, RHBDD2, RHOD, RHOV, RHPN1-AS1, RIDA, RIMKLA, RIMKLB, RIN2, RIOK2, RITA1, RLIG1, RMDN3, RMND5A, RMND5B, RMRP, RND1, RNF11, RNF112,
RNF123, RNF126, RNF128, RNF139, RNF14, RNF166, RNF169, RNF19B, RNF32, RNF32-DT, RNF4, RNF43, RPAP2, RPAP3, RPIA, RPL14, RPL18A, RPL36A, RPL36A-HNRNPH2, RPL39L, RPLP0P2, RPP38, RPS14, RPS15A, RPS20,
RPS3, RPS3A, RPS4Y1, RPSA, RPUSD4, RRAGA, RRP1B, RRP36, RSAD1, RSAD2, RSL1D1, RSPH4A, RTCA, RTKN2, RTL8A, RUFY2, RUNDC1, RUNX2, RUSC2, RXFP3, RXYLT1, RYBP, S100A16, S100A3, S100A6,
S1PR5, SAE1, SAMD12, SAMD5, SAMM50, SARM1, SART1, SAYSD1, SBF2, SCAMP4, SCAND3, SCAP, SCARB2, SCARNA2, SCD, SCG3, SCN3B, SCN4B, SCN5A, SCN7A, SCN8A, SCRN2, SDHAF4, SDHC, SDR39U1,
SDR42E1, SDSL, SEC23IP, SEC24A, SEC24C, SEC61A2, SEC62, SEC63, SELENOP, SELENOS, SEMA6C, SEMA7A, SENP6, SENP7, SEPTIN5, SEPTIN7P9, SEPTIN8, SERHL2, SERPINB2, SERTAD3, SETBP1, SETD6, SETDB1, SFRP4, SGCG,
SGMS1, SGSH, SH2B1, SH2D4A, SH2D5, SH3BGRL2, SH3GL2, SH3RF3, SH3TC1, SHISAL2A, SIGMAR1, SIRAL1, SIRT1, SIRT2, SIRT5, SIX3, SKA3, SLBP, SLC10A3, SLC10A6, SLC16A12, SLC16A5, SLC18B1, SLC19A3, SLC24A3,
SLC25A11, SLC25A12, SLC25A18, SLC25A19, SLC25A29, SLC25A37, SLC25A38, SLC25A4, SLC25A44, SLC25A46, SLC25A53, SLC26A11, SLC26A2, SLC28A1, SLC2A10, SLC2A6, SLC30A3, SLC30A9, SLC35A2, SLC35A3, SLC35B2, SLC35D4, SLC38A10, SLC38A4, SLC38A9,
SLC39A2, SLC51B, SLC52A1, SLC5A6, SLC60A2, SLC66A1, SLC7A5P2, SLC7A6OS, SLC9A2, SLC9A7, SLC9B1, SLCO1C1, SLFN12L, SLIRP, SLITRK2, SLX9, SMAD9, SMAGP, SMARCA1, SMC3, SMIM12, SMIM15, SMIM19, SMPD2, SMYD4,
SNAPIN, SNCAIP, SNHG15, SNRPG, SNTA1, SNW1, SNX17, SNX25, SNX3, SNX30, SORBS1, SOX5, SP100, SP110, SP8, SPAG17, SPAG5, SPAG8, SPATA13, SPATA24, SPATA2L, SPATA7, SPDYA, SPECC1, SPEF2,
SPG7, SPHK1, SPINK4, SPMAP1, SPMIP10, SPMIP4, SPOCK3, SPP1, SPRY3, SPTY2D1, SQOR, SREBF2, SREK1, SRL, SRP68, SRPRA, SRRT, SS18L1, SSR2, SSRP1, STAG2, STAG3, STAMBP, STARD7, STARD8,
STEAP1B, STEAP4, STK10, STK11IP, STK25, STK26, STK39, STN1, STRA13, STRBP, STRN3, STRN4, STX10, STX5, STXBP3, STXBP4, STYXL1, SUCLG1, SUGP2, SUGT1, SULT1B1, SULT2A1, SUMO1, SUOX, SUPT20H,
SUPT5H, SURF1, SURF6, SUSD6, SV2A, SVOP, SYCP2L, SYDE1, SYF2, SYNJ2, SYNJ2BP, SYNJ2BP-COX16, SYT9, SZT2, TADA2A, TAF2, TAF4B, TALDO1, TASP1, TATDN1, TBC1D1, TBC1D14, TBC1D15, TBC1D20, TBC1D30,
TBC1D31, TBC1D7, TBC1D9B, TBK1, TBL3, TBXA2R, TCEAL3, TCEAL9, TCEANC, TCERG1, TCOF1, TCP11, TECR, TEN1, TEN1-CDK3, TEPSIN, TERB2, TEX10, TFEC, TGFBRAP1, TGOLN2, THADA, THG1L, THOC5, THOC7,
TICAM2, TIGAR, TIGD7, TIPIN, TJAP1, TLDC2, TLR5, TM2D1, TM4SF18, TM9SF1, TMA7, TMBIM4, TMCC2, TMCO1, TMED1, TMED9, TMEM106A, TMEM11, TMEM117, TMEM127, TMEM132E-DT, TMEM138, TMEM143, TMEM14B, TMEM14C,
TMEM156, TMEM161A, TMEM175, TMEM177, TMEM185B, TMEM192, TMEM203, TMEM221, TMEM223, TMEM230, TMEM232, TMEM242, TMEM244, TMEM245, TMEM25, TMEM250, TMEM273, TMEM43, TMEM54, TMEM63B, TMEM70, TMEM80, TMEM91, TMEM9B, TMPRSS12,
TMSB15A, TMTC2, TMTC4, TMUB2, TMX3, TNFAIP8, TNFRSF11B, TNFRSF13C, TNFRSF14, TNFRSF17, TNFRSF8, TNFSF15, TNIP2, TNIP3, TNPO3, TOGARAM1, TOMM20, TOMM22, TONSL, TOP1P2, TOP2A, TOPBP1, TP53RK, TP63, TPRA1,
TPRKB, TPTE2P1, TRA2A, TRAPPC6B, TRIAP1, TRIM24, TRIM25, TRIM4, TRIM41, TRIM45, TRIM55, TRIM61, TRMT10C, TRMT61B, TRPC4AP, TRPT1, TSC22D4, TSEN34, TSG101, TSLIG2, TSLIG3A, TSLIG3B, TSN, TSPAN10, TSPAN17,
TSPAN31, TSPAN8, TSPAN9, TSR2, TSR3, TTBK2, TTC1, TTC27, TTC38, TTC39C, TTC4, TTLL5, TTLL6, TTTY15, TUBA4A, TUBA8, TUBD1, TUBE1, TUBGCP4, TUSC2, TUT1, TWF2, TWIST1, TWIST2, TWSG1,
TXLNA, TYMSOS, TYW1, TYW3, UBAP1, UBE2B, UBE2E3, UBE2G2, UBE2K, UBE2L3, UBE2N, UBE2Q2P1, UBE2V1, UBE3A, UBE3B, UBE3C, UBFD1, UBN2, UBQLN2, UBR5, UBXN7, ULBP2, ULBP3, ULK1, ULK3,
UNC79, UNC93B1, URB1-DT, URM1, USE1, USP1, USP11, USP13, USP2, USP20, USP32, USP45, USP51, UTP14A, UTP18, VASH1, VAT1L, VCPIP1, VDAC3, VMA22, VMO1, VPS16, VPS18, VPS26A, VPS29,
VPS9D1, VTI1A, VWA3A, WASF2, WDR20, WDR24, WDR3, WDR45, WDR48, WDR54, WDR55, WDR73, WDR93, WTAP, XPC, XPNPEP2, XPO1, XPR1, XRCC5, XRN1, XRN2, XRRA1, YAE1, YAF2, YIPF2,
YIPF4, YIPF6, YLPM1, YOD1, YPEL3, YWHAE, ZBBX, ZBED8, ZBED8L, ZBTB17, ZBTB40, ZBTB48, ZBTB6, ZC2HC1A, ZCCHC10, ZCRB1, ZDHHC1, ZDHHC23, ZDHHC3, ZER1, ZFAND4, ZFAND6, ZFP69, ZFYVE1, ZMAT1,
ZMAT4, ZMYM3, ZMYM4, ZNF10, ZNF121, ZNF135, ZNF140, ZNF142, ZNF16, ZNF160, ZNF180, ZNF189, ZNF212, ZNF221, ZNF222, ZNF227, ZNF26, ZNF266, ZNF273, ZNF276, ZNF283, ZNF300, ZNF300P1, ZNF304, ZNF317,
ZNF32, ZNF322, ZNF331, ZNF35, ZNF350, ZNF382, ZNF391, ZNF414, ZNF417, ZNF43, ZNF440, ZNF461, ZNF470, ZNF48, ZNF485, ZNF490, ZNF492, ZNF506, ZNF512, ZNF514, ZNF528, ZNF529, ZNF530, ZNF540, ZNF544,
ZNF557, ZNF566, ZNF57, ZNF571, ZNF573, ZNF577, ZNF584, ZNF586, ZNF589, ZNF592, ZNF593, ZNF600, ZNF611, ZNF614, ZNF621, ZNF629, ZNF653, ZNF660, ZNF671, ZNF677, ZNF684, ZNF687, ZNF701, ZNF705A, ZNF709,
ZNF71, ZNF75A, ZNF76, ZNF763, ZNF772, ZNF774, ZNF775, ZNF776, ZNF780B, ZNF781, ZNF791, ZNF830, ZNF833P, ZNF875, ZNG1C, ZNG1E, ZNHIT1, ZRANB2, ZSCAN12P1, ZSCAN16, ZSCAN26, ZSCAN9, ZSWIM2, ZSWIM3, ZSWIM8
